Organism: Rattus norvegicus
Source: miEAA, GO Annotations indirect mature

microRNAs (1):
rno-miR-221-5p

microRNA set: regulation of ruffle assembly (GO:1900027)
